Gene list: regulation of apoptotic process (GO:0042981)
Species: Caenorhabditis elegans
Database: WormEnrichr library GO Biological Process AutoRIF Predicted zscore
Set type: genes predicted for the term from their co-expression with genes already linked to it

Genes (200):
daf-1, scpl-3, camt-1, ZC190.4, F10G7.5, F09F7.5, F46F11.8, lin-18, M163.1, sor-1, K03A11.5, igcm-4, dmd-6, nhr-4, egl-44, sym-4, tub-2, pmk-3, nadk-1, sulp-8, F48E3.6, ZC239.6, dpy-21, sma-9, ptp-1,
C44H9.5, ret-1, kpc-1, sea-2, unc-14, ZK355.2, F26F12.3, mig-13, pha-4, tmyb-1, K07E3.1, str-214, K10B3.5, lipl-7, mig-38, myrf-2, vhp-1, toe-4, gsk-3, efk-1, nhr-120, mml-1, fbxc-40, F53E10.1, C33A11.2,
frm-7, hnd-1, nhr-46, tbx-2, dpy-23, mnk-1, mdt-15, tps-1, unk-1, unc-23, hlh-30, lact-4, M02E1.1, wdfy-3, sto-1, Y70G10A.3, hum-7, php-3, Y43F8C.3, sid-3, vav-1, lin-17, R107.5, CC8.2, R08C7.12,
mboa-3, hif-1, inso-1, nsy-1, pes-4, sptf-1, hil-3, tent-5, his-24, oga-1, nhr-70, pek-1, ncr-1, hsp-70, F44E5.4, lpr-2, T27F6.8, unc-39, nhr-25, hda-4, F37C4.6, daf-3, F17A9.4, din-1, aat-3,
lin-66, nhr-49, nhr-45, F32B5.6, mak-2, Y53G8AM.8, R11F4.1, C49A9.6, F46G10.2, ZK470.2, pqn-48, zfp-1, fubl-3, xbp-1, nuc-1, R04E5.8, hsp-16.11, srlf-1, ncam-1, sek-1, mth-2, hpk-1, rpc-11, F21A3.11, crim-1,
lit-1, K04F10.1, nhr-119, mfsc-1, cyp-13A5, Y54E5A.8, R02F11.3, rege-1, mig-1, F58D5.5, Y41D4A.7, pkn-1, F18C5.10, nurf-1, hsp-16.48, wbp-2, sop-2, lin-59, vem-1, hil-2, C08F1.10, siah-1, atg-4.1, Y59C2A.3, T28C6.10,
mak-1, Y57G11C.18, puf-9, F16B12.4, mab-20, nhr-105, nhr-88, unc-84, lron-11, hsp-16.49, lin-14, npr-28, gba-3, unc-53, ztf-6, hsp-16.41, lbp-1, nhr-5, mef-2, gmap-1, K10C3.4, attf-4, F17E5.2, tir-1, dgn-1,
unc-51, C46C2.2, atf-7, fkh-7, scp-1, F44E5.5, acl-12, sli-1, prk-2, nhx-4, F40B5.2, cebp-1, C36E8.4, hpo-19, ztf-22, tpa-1, miz-1, ugt-11, Y43F8B.2, wdr-23, olrn-1, ham-1, C24A8.6, slc-25A29, F28C1.3
